Organism: Schizosaccharomyces pombe
Source: Gene Ontology annotations
Aspect: biological process
Evidence codes: IBA biological aspect of ancestor

Genes annotated directly: involved in, IBA (4):
mok11, mok12, mok13, mok14

Further genes annotated to more specific terms (3):
- aah1 (GPI-anchored glycosyl hydrolase family 13 protein)
- aah3 (GPI-anchored glycosyl hydrolase family 13 protein)
- ags1 (cell wall alpha-1,3-glucan synthase Ags1)

GO term: (1->3)-alpha-glucan biosynthetic process
The chemical reactions and pathways resulting in the formation of (1->3)-alpha-D-glucans, compounds composed of glucose residues linked by (1->3)-alpha-D-glucosidic bonds.
Identifier: GO:0070596
Synonyms: 1,3-alpha-glucan anabolism; 1,3-alpha-glucan biosynthesis; 1,3-alpha-glucan biosynthetic process; 1,3-alpha-glucan formation; 1,3-alpha-glucan synthesis; alpha-1,3 glucan anabolism
Parent terms: is a alpha-glucan biosynthetic process
Child terms with annotated genes: cell wall (1->3)-alpha-glucan biosynthetic process (7)
